miR-532-3p (seed CUCCCAC)
Homo sapiens, TargetScanHuman 8.0

Members: hsa-miR-532-3p CCUCCCACACCCAAGGCUUGCA

Method: default predictions from seed matches in 3' UTRs; a lower score predicts stronger repression

Cumulative weighted context++ score -0.4 or lower (33):
BET1, C2orf68, CACUL1, CARHSP1, CBX1, CLMP, CSF3, CYTH1, DDOST, DRP2, ETNK2, FAM110D, GDF6, GSG1L, HMGA2, KIAA0087, LBH, MDM4, NEDD8, NPTN, P2RX6, PABPN1, PDE7A, PPP1R2, PTP4A1,
RAB9A, RAD51, SLC10A5, SUMO1, TCF23, TENT4B, TSPOAP1, ZNF514

Score from -0.4 to -0.2 (76):
SYDE1, ETV1, FOXO4, PPM1L, C7, ZNF146, CDC42BPG, DES, UBE2D3, TRPV3, CNBP, CYB561D1, SNX24, GPRC5A, PRMT6, CSF1, GLP1R, ZNF428, UBE2E1, PDZD4, SSR3, HILPDA, EIF4G3, CT62, HECTD1,
OTUD7B, SPARC, PEG10, AEBP2, ZNF48, NMNAT2, MTA3, GCNT3, KCTD7, MCAT, DYNLL2, ZBTB7A, PDPN, GRAP2, TEAD3, WDFY3, TRHDE, MTCH2, BSDC1, CYRIA, ZBTB7C, EXO5, ZNF852, PRCD, FOXR2,
ETS1, KPNA6, NRXN2, IGF2BP1, SEC22A, GDPD5, RNF121, CBL, ZNF740, WDR31, AZIN1, EFNA5, TMEM178B, CYP26B1, LETMD1, CTNNA2, PIK3CB, ATP2B1, PAX5, PCNP, HNRNPH3, BCL2L2-PABPN1, FJX1, NKIRAS2, CALM3,
VXN

Score weaker than -0.2, or not scored (226):
GABPB2, FOSL2, HAS3, COL1A1, RAB3B, CDC6, SMARCD1, GLG1, GGA2, PRKACA, ZDHHC8, PHB2, NUDT3, CRISPLD2, PDE7B, PALD1, TBL2, ZNF592, ST3GAL6, MSRB3, UPF1, CC2D1B, WNT2B, NSUN4, SOCS7,
TMEM164, AMBRA1, CPD, PIP5K1A, ANGEL1, SRGAP3, NICN1, PLB1, ACVRL1, BLOC1S1, SLC35H1, ILRUN, ADAM19, TTC39A, USH1G, MB, MYO18A, MBD1, RASSF5, SRSF7, SFT2D2, PIANP, ABI2, WDR37, DLK1,
GRHL2, IPCEF1, JCAD, CSNK1A1, VPS4A, ELAVL3, TRIM13, PISD, PRKCA, PDHA1, TEX13B, ANKRD52, NDOR1, GID4, STYXL1, CPE, TNPO3, SLC33A1, WNT3, H1-0, SGSM2, IL17RE, PADI1, NPTX1, PRDM15,
TRIP4, GABRA4, SRRM2, PTGIS, ADCYAP1R1, CISD3, BCAS1, LRRTM3, DSEL, NIPBL, ACTRT3, AGO1, DGKI, B4GALT5, MTCL3, PRR3, GFRA1, ZFP91, MBD6, NFASC, GALNTL6, C6orf132, PAX8, ZBTB20, WAC,
TET3, NFKBIA, AC074091.13, GJD2, CHD3, ISY1, CAPN6, NUTF2, CLCN6, ZNF384, HPCAL4, SCUBE3, NXPH3, PSMD11, TMED10, FDXR, CTIF, CDC42EP1, LPCAT3, FOXJ3, ZNF226, SREBF2, TRIM71, CHRNE, GOSR1,
CDH2, ENAH, UST, PHC1, MXD4, UBE2E3, PAK4, PAOX, AL354993.1, FBLN7, TARS1, DUSP13B, CELSR3, ATP13A3, DNLZ, IL1RAPL1, MAP7, POM121C, HSP90B1, ERN1, ZFYVE9, ISL2, NFIC, SMUG1, TNRC6B,
COL4A4, CEP128, SLC38A12, NFIB, PHACTR4, SKIDA1, RASGEF1A, TANGO2, LINC02875, PSMG1, APP, TENM4, SLC30A5, DPF2, WNT8B, PPARGC1A, SCN3B, PIGG, PRDM16, KCND3, UBE2Z, SLC25A11, MUC19, EFNB1, CDK16,
SEC31B, MMP16, RP11-770J1.4, IPO11, LINC03122, HAUS5, ATP8A2, PTPRT, OTUD5, ONECUT3, HNRNPU, CADM3, PARVA, CHD8, SMG9, SEMA6C, LRRC55, NABP1, SRD5A1, ZSCAN29, SF3B3, BCL9L, STEAP3, ARL3, STOX2,
NDC1, MECP2, ONECUT2, NEGR1, NPAS4, PAFAH1B2, HDAC7, CAMKV, BSN, NEXMIF, PAN2, HNRNPR, RAN, DYNLT5, NFIX, PIGV, GPRIN3, ROCK1, PRR12, DPYSL3, EIF4B, FXR2, ZFHX2, ADGRL1, CALCR,
FBXL19
